# dystonia 12

Organism: Homo sapiens
Source: DISEASES (Jensen lab), knowledge channel; confidence from 1 to 5

A dystonia that is characterized by asymmetric dystonia and parkinsonism with abrupt onset in young adulthood that has material basis in autosomal dominant inheritance of heterozygous mutation in the gene encoding the alpha-3 subunit of the N,K-ATPase (ATP1A3) on chromosome 19q13.

Genes annotated directly (1):
- ATP1A3 (ATPase Na+/K+ transporting subunit alpha 3): confidence 5, MedlinePlus

Identifier: DOID:0090056
Synonyms: DYT12; rapid-onset dystonia-parkinsonism; RDP; TASK-SPECIFIC MOVEMENT DISORDER
Parent terms: is a autosomal dominant disease; is a dystonia
